positive regulation of DNA binding
Homo sapiens, miEAA, miRPathDB GO Biological process mature

microRNAs (21):
- hsa-let-7a-2-3p
- hsa-let-7g-3p
- hsa-miR-125a-5p
- hsa-miR-128-1-5p
- hsa-miR-135a-5p
- hsa-miR-135b-5p
- hsa-miR-138-5p
- hsa-miR-149-5p
- hsa-miR-15a-5p
- hsa-miR-181a-5p
- hsa-miR-200a-5p
- hsa-miR-204-5p
- hsa-miR-206
- hsa-miR-21-5p
- hsa-miR-26a-5p
- hsa-miR-29b-3p
- hsa-miR-33a-5p
- hsa-miR-490-5p
- hsa-miR-491-5p
- hsa-miR-574-3p
- hsa-miR-943
